# leukemia inhibitory factor receptor binding

Organism: Canis lupus familiaris
Source: Gene Ontology annotations
Aspect: molecular function
Evidence codes: IBA biological aspect of ancestor; IEA electronic annotation

Binding to an leukemia inhibitory factor receptor.

Genes annotated directly (2):
- LIF (LIF interleukin 6 family cytokine): enables, IEA; IBA
- A0A8I3NEV4: enables, IEA

Identifier: GO:0005146
Parent terms: is a cytokine receptor binding
